# DRGX (dorsal root ganglia homeobox)

Organism: Homo sapiens
Source: ChEA3 tissue library, circulatory
Content: genes co-expressed with the factor in samples of this tissue

Co-expressed genes (300):
AC037482.2, SLC6A17, KRT33B, FBP2P1, PAQR9, SEMA7A, RP5-981L23.2, KRTAP4-12, KRT9, PRAMEF20, SYN1, KRT72, APOA5, TIMP1, SUPT20HL1, KRT34, NMNAT2, COL22A1, KCNIP3, SPATA31D4, EIF5P2, UBL5P1, GAPDHP53, GOLGA6L16P, RP11-347H15.6,
AC008984.5, OR7E156P, TRMT112P4, TAAR4P, OR56A7P, ENPP7P13, OR5D3, IGHV3-20, AC009965.1, KRTAP2-3, IGHV4-55, AP006288.1, GU182351.6, RP11-386B1.1, MTCO1P43, RP3-406C18.1, RP11-235D19.2, RP11-359I18.1, TRAV28, RP11-646J21.7, CTD-3093B17.2, RP11-795A2.3, RP11-797H7.6, KRTAP10-13P, CTD-2046J7.1,
WASF5P, MRPS33P4, SLC20A1, KCNC4, RP3-425C14.7, SNRPGP11, SLC22A6, FAM197Y1P, IGLV3-24, MRPL57P1, PHKG1P4, ELOCP11, ELOCP16, TRDV2, OR51A1P, RP11-160K17.1, RP11-407N17.2, RP11-813B8.1, IGLV10-54, CTD-2007N20.1, MAPRE1P3, IGHV3-47, CABP2, IGHV4-61, IGHD3-9,
AC015922.7, FAM166AP9, NKX2-8, NEFMP1, MTCO1P9, ANKRD66, MTND4P1, TSPY2, IGLV4-60, FABP5P14, NPAS1, RP4-808O4.2, AC063976.2, FNDC10, IGLV7-46, PCSK9, HNRNPDP2, CETN1, KRT79, AC006022.4, REG1CP, TRBV2, RP11-561N12.8, CTD-3020H12.3, PRR20FP,
RP11-1292F20.1, RP11-165D20.1, RP11-19P22.3, RP11-296L20.1, RP11-441G8.1, RP11-529I21.2, TSPY14P, TSPY25P, RP11-707M1.9, FCRLB, RP11-316E14.2, AC011155.1, SALL1P1, TSGA10IP, KCTD8, AC009299.4, RP11-252C24.2, RP11-483E23.2, RP11-698E18.1, MXRA5Y, RFPL4AP3, RP4-673D20.6, ACP3, NDUFA5P10, PHB1P17,
GU182351.10, RP11-812E19.9, SLC5A4P1, OR2A15P, MTND4P14, RNF24, PTH2, RP11-536P16.3, TMEM158, CHRNA9, IGFN1, MTCYBP13, RTL9, SERPINA13P, RP11-12D5.4, IL38, IGHV3-7, B4GALT4, MTND4P5, IGLV1-40, SUSD4, AC092580.2, TPRX2, CNGA2, KRTAP10-9,
TIMP3, ZNF317P1, OR11L1, ISLR2, ADAM6, MTCO3P40, RP4-725K1.1, OR4H6P, RP11-402P6.9, MUC4, KRT37, IVL, RP4-569D19.5, RP11-358N4.3, ALOXE3, RP11-756D7.1, AC000111.5, Z95114.7, MTATP6P20, RP11-467D10.2, ARHGEF4, IGLJ3, CROCC2, TMEM132E, OR3B1P,
GOLGA2P6, TAGLN3, CTD-2165H16.3, IGHV3-11, SLC35F3, RP11-345F18.1, AC068831.12, FAM184B, HIGD1C, RBM11P1, IGKV1-6, TPH1, OR6N1, LCE3D, AL590763.16, RP1-52J10.9, RP5-892G5.2, KIR2DS2, DOCK7, RP11-317M22.1, IGLV3-19, LRRC10B, MAGEB17, BX072566.1, FERMT1,
C1orf94, LINC02694, OR2M3, DACT2, KRT13, HEPACAM, KRT1, PDE11A, CTD-2324A24.2, RP11-955H22.4, FAABTP, TRIM10, KRABD1, MSX1, WASF1P1, RPSAP52, NDUFS5P1, NGEF, CSMD2, BAIAP2L2, ZAN, OR8U3, SMCP, SPG7, KLK15,
OFD1P10Y, IGLV2-14, OR52P2P, CCDC166, ADGRF4, MEDAG, MTND4P34, HNRNPH3P1, ZNF280A, IGKV1-16, LOX, MUC3A, RRP15, MTCO2P8, HAS2, RP11-44M6.3, OR6R1P, RPL21P133, IGLV1-47, CACNA1D, CH17-224D4.2, MEAK7, OR9Q2, OR2L9P, WNT2,
PRG4, HCFC2P1, CGB5, PDHA1P1, TRBV18, POTEB3, CTD-2613O8.1, RPSAP48, RASA4B, CRABP2, ACTR3BP2, TPBG, HMGB3P2, AC026150.6, PPARD, CRHR2, IGHV3-33, KRT3, DPPA4, RP11-301M17.2, SYT7, HHLA1, BDKRB1, PSG4, LCE1C,
CABP1, ADAMTS14, PITX3, FCRLA, ATP10A, FBXL21P, DOK1, OTX2, ISLR, SERBP1P2, IGHV3-62, IGKV1D-37, RP11-96J19.4, SOAT2, SYNDIG1, IL17RA, RP3-340H11.2, PRR30, F7, RP11-404P21.8, IGKV2-24, GRIN2D, RP11-347C12.9, CDY18P, MTND5P31
